Esophagus
Rattus norvegicus, miEAA, Published expressed tissue mature

microRNAs (268):
rno-let-7a-1-3p, rno-let-7a-5p, rno-let-7b, rno-let-7b-3p, rno-let-7c-5p, rno-let-7d, rno-let-7d-3p, rno-let-7e, rno-let-7f-5p, rno-let-7i, rno-miR-1-3p, rno-miR-1-5p, rno-miR-100-5p, rno-miR-101a-3p, rno-miR-101b-3p, rno-miR-103-3p, rno-miR-106b-5p, rno-miR-107-3p, rno-miR-10a-5p, rno-miR-10b-5p, rno-miR-1188-3p, rno-miR-1224, rno-miR-1249, rno-miR-125a-3p, rno-miR-125a-5p,
rno-miR-125b-5p, rno-miR-126a-3p, rno-miR-126a-5p, rno-miR-127-3p, rno-miR-128-3p, rno-miR-129-1-3p, rno-miR-129-2-3p, rno-miR-129-5p, rno-miR-130a-3p, rno-miR-130b-3p, rno-miR-133a-3p, rno-miR-133a-5p, rno-miR-133b-3p, rno-miR-134-5p, rno-miR-135a-5p, rno-miR-135b-5p, rno-miR-136-3p, rno-miR-136-5p, rno-miR-137-3p, rno-miR-139-3p, rno-miR-139-5p, rno-miR-140-3p, rno-miR-140-5p, rno-miR-141-3p, rno-miR-142-3p,
rno-miR-142-5p, rno-miR-143-3p, rno-miR-145-5p, rno-miR-146a-5p, rno-miR-146b-5p, rno-miR-148b-3p, rno-miR-150-3p, rno-miR-150-5p, rno-miR-151-5p, rno-miR-152-3p, rno-miR-154-5p, rno-miR-15b-3p, rno-miR-15b-5p, rno-miR-16-5p, rno-miR-17-5p, rno-miR-181a-1-3p, rno-miR-181a-5p, rno-miR-181b-5p, rno-miR-181c-5p, rno-miR-181d-5p, rno-miR-182, rno-miR-183-5p, rno-miR-184, rno-miR-185-5p, rno-miR-186-5p,
rno-miR-188-5p, rno-miR-18a-5p, rno-miR-190a-5p, rno-miR-191a-3p, rno-miR-192-5p, rno-miR-193a-3p, rno-miR-194-5p, rno-miR-1949, rno-miR-195-5p, rno-miR-196a-5p, rno-miR-196b-5p, rno-miR-196c-5p, rno-miR-199a-3p, rno-miR-199a-5p, rno-miR-19a-3p, rno-miR-19b-3p, rno-miR-200a-3p, rno-miR-200b-3p, rno-miR-200b-5p, rno-miR-200c-3p, rno-miR-202-3p, rno-miR-203a-3p, rno-miR-204-5p, rno-miR-205, rno-miR-206-3p,
rno-miR-20a-3p, rno-miR-20a-5p, rno-miR-20b-5p, rno-miR-21-5p, rno-miR-210-3p, rno-miR-211-3p, rno-miR-211-5p, rno-miR-212-3p, rno-miR-214-3p, rno-miR-215, rno-miR-218a-5p, rno-miR-219a-5p, rno-miR-22-3p, rno-miR-22-5p, rno-miR-221-3p, rno-miR-222-3p, rno-miR-223-3p, rno-miR-224-5p, rno-miR-23a-3p, rno-miR-23a-5p, rno-miR-23b-3p, rno-miR-24-2-5p, rno-miR-24-3p, rno-miR-25-3p, rno-miR-26a-5p,
rno-miR-26b-5p, rno-miR-27a-3p, rno-miR-27b-3p, rno-miR-28-5p, rno-miR-290, rno-miR-296-5p, rno-miR-298-5p, rno-miR-2985, rno-miR-299a-5p, rno-miR-29a-3p, rno-miR-29a-5p, rno-miR-29b-3p, rno-miR-29c-3p, rno-miR-29c-5p, rno-miR-300-3p, rno-miR-301a-3p, rno-miR-3085, rno-miR-30a-3p, rno-miR-30a-5p, rno-miR-30b-3p, rno-miR-30b-5p, rno-miR-30c-2-3p, rno-miR-30c-5p, rno-miR-30d-3p, rno-miR-30d-5p,
rno-miR-30e-3p, rno-miR-30e-5p, rno-miR-31a-3p, rno-miR-31a-5p, rno-miR-320-3p, rno-miR-322-3p, rno-miR-322-5p, rno-miR-324-3p, rno-miR-324-5p, rno-miR-326-3p, rno-miR-327, rno-miR-328a-3p, rno-miR-328a-5p, rno-miR-329-3p, rno-miR-33-5p, rno-miR-331-3p, rno-miR-335, rno-miR-337-3p, rno-miR-337-5p, rno-miR-338-3p, rno-miR-340-3p, rno-miR-340-5p, rno-miR-341, rno-miR-342-3p, rno-miR-345-3p,
rno-miR-345-5p, rno-miR-347, rno-miR-34a-3p, rno-miR-34a-5p, rno-miR-34b-5p, rno-miR-34c-5p, rno-miR-352, rno-miR-3544, rno-miR-3547, rno-miR-3549, rno-miR-3557-3p, rno-miR-3558-3p, rno-miR-3559-5p, rno-miR-3562, rno-miR-3564, rno-miR-3573-3p, rno-miR-3584-5p, rno-miR-3588, rno-miR-3593-3p, rno-miR-361-5p, rno-miR-362-3p, rno-miR-362-5p, rno-miR-365-3p, rno-miR-369-5p, rno-miR-370-3p,
rno-miR-374-5p, rno-miR-375-3p, rno-miR-376a-3p, rno-miR-376b-5p, rno-miR-376c-3p, rno-miR-378a-3p, rno-miR-378a-5p, rno-miR-379-5p, rno-miR-381-3p, rno-miR-382-5p, rno-miR-409a-3p, rno-miR-410-3p, rno-miR-411-3p, rno-miR-411-5p, rno-miR-421-3p, rno-miR-423-5p, rno-miR-425-5p, rno-miR-429, rno-miR-434-3p, rno-miR-449a-5p, rno-miR-450a-5p, rno-miR-451-5p, rno-miR-455-3p, rno-miR-466b-2-3p, rno-miR-466b-3p,
rno-miR-466b-5p, rno-miR-483-3p, rno-miR-483-5p, rno-miR-484, rno-miR-487b-3p, rno-miR-494-3p, rno-miR-495, rno-miR-497-5p, rno-miR-499-5p, rno-miR-500-3p, rno-miR-503-5p, rno-miR-505-3p, rno-miR-511-3p, rno-miR-532-3p, rno-miR-532-5p, rno-miR-539-5p, rno-miR-542-3p, rno-miR-542-5p, rno-miR-582-3p, rno-miR-582-5p, rno-miR-598-3p, rno-miR-652-3p, rno-miR-652-5p, rno-miR-664-3p, rno-miR-667-3p,
rno-miR-674-3p, rno-miR-675-3p, rno-miR-702-3p, rno-miR-7a-1-3p, rno-miR-7a-5p, rno-miR-7b, rno-miR-872-5p, rno-miR-92a-3p, rno-miR-92b-3p, rno-miR-93-5p, rno-miR-96-5p, rno-miR-98-5p, rno-miR-99a-3p, rno-miR-99a-5p, rno-miR-99b-3p, rno-miR-99b-5p, rno-miR-9a-3p, rno-miR-9a-5p
